Compound: PD230553
Species: Homo sapiens
Database: Probes & Drugs

Targets (4):
- MAPT (microtubule associated protein tau): biochemical pActivity 5.8
- TP53 (tumor protein p53): biochemical pActivity 5.0
- THRB (thyroid hormone receptor beta): biochemical pActivity 7.9
- LMNA (lamin A/C): biochemical pActivity 4.6
